# Sycp3 (synaptonemal complex protein 3)

Organism: Mus musculus
Source: ChIP-Atlas target genes
Method: ChIP-seq peaks within 1 kb of the transcription start site, averaged over public experiments; at most 1,000 genes are listed

Genes ranked by mean peak score (13):
Asmt Gm51573 Sspn Magohb Dux Kptn Tmem267 Cdk11b Ddx49 Cope Rpl9 Lias Gm21190
